# isolated microphthalmia 5

Organism: Xenopus laevis
Source: Alliance of Genome Resources disease annotations
Evidence codes: IEA electronic annotation

An isolated microphthalmia characterized by autosomal recessive inheritance of posterior microphthalmia, hypermetropia, night blindness, decreased visual acuity, reduced macular reflex, scleral thickening, impared rod and cone responses on ERG, foveoschisis and in some patients retinal pigment epithelium atrophy, arteriolar attenuation, angle-closure glaucoma and optic disc drusen that has material basis in homozygous or compound heterozygous mutation in the MFRP gene on chromosome 11q23.

Associated genes (1):
- mfrp.L (membrane frizzled-related protein L homeolog): implicated via orthology, IEA based on MFRP (Hsa)

Identifier: DOID:0060837
Synonyms: MCOP5; microphthalmia-retinitis pigmentosa-foveoschisis-optic disc drusen syndrome; posterior microphthalmia with retinitis pigmentosa, foveoschisis and optic disc drusen
Parent terms: is a autosomal recessive disease; is a isolated microphthalmia; is a retinitis pigmentosa; is a optic disk drusen
